# positive regulation of anterior head development

Organism: Homo sapiens
Source: Gene Ontology annotations
Aspect: biological process
Evidence codes: IEA electronic annotation; ISS sequence or structural similarity

Any process that activates or increases the frequency, rate or extent of anterior head development.

Genes annotated directly (2):
- LHX1 (LIM homeobox 1): involved in, ISS; IEA
- SSBP3 (single stranded DNA binding protein 3): involved in, IEA

Identifier: GO:2000744
Parent terms: is a positive regulation of developmental process; is a regulation of anterior head development
Regulates: positively regulates anterior head development
